Organism: Drosophila melanogaster
Source: Alliance of Genome Resources disease annotations
Evidence codes: IEA electronic annotation

Associated genes (3):
- Sod2 (Superoxide dismutase 2 (Mn)): implicated via orthology, IEA based on SOD2 (Hsa)
- spo (spook): implicated via orthology, IEA based on CYP1A1 (Hsa)
- spok (spookier): implicated via orthology, IEA based on CYP1A1 (Hsa)

Disease: reactive arthritis
An arthritis that is an autoimmune disease which develops due to an infection located elsewhere in the body.
Identifier: DOID:6196
Synonyms: Fiessinger Leroy Reiter syndrome; post-bacterial arthropathy; postdysenteric arthropathy; Post Infectious Arthritis; Postinfectious Arthritis; Reiter's Disease
Parent terms: is a autoimmune disease of musculoskeletal system; is a spondyloarthropathy; is a primary immunodeficiency disease; is a septic arthritis
